# Taste

Organism: Homo sapiens
Source: Human Protein Atlas

Genes (30):
- CALHM1 (calcium homeostasis modulator 1)
- CALHM3 (calcium homeostasis modulator 3)
- LCN1 (lipocalin 1)
- TAS1R1 (taste 1 receptor member 1)
- TAS1R2 (taste 1 receptor member 2)
- TAS1R3 (taste 1 receptor member 3)
- TAS2R1 (taste 2 receptor member 1)
- TAS2R10 (taste 2 receptor member 10)
- TAS2R13 (taste 2 receptor member 13)
- TAS2R14 (taste 2 receptor member 14)
- TAS2R16 (taste 2 receptor member 16)
- TAS2R19 (taste 2 receptor member 19)
- TAS2R20 (taste 2 receptor member 20)
- TAS2R3 (taste 2 receptor member 3)
- TAS2R30 (taste 2 receptor member 30)
- TAS2R31 (taste 2 receptor member 31)
- TAS2R38 (taste 2 receptor member 38)
- TAS2R39 (taste 2 receptor member 39)
- TAS2R4 (taste 2 receptor member 4)
- TAS2R40 (taste 2 receptor member 40)
- TAS2R41 (taste 2 receptor member 41)
- TAS2R42 (taste 2 receptor member 42)
- TAS2R43 (taste 2 receptor member 43)
- TAS2R46 (taste 2 receptor member 46)
- TAS2R5 (taste 2 receptor member 5)
- TAS2R50 (taste 2 receptor member 50)
- TAS2R60 (taste 2 receptor member 60)
- TAS2R7 (taste 2 receptor member 7)
- TAS2R8 (taste 2 receptor member 8)
- TAS2R9 (taste 2 receptor member 9)
